# response to sterol depletion (GO:0006991)

Organism: Mus musculus
Source: miEAA, GO Annotations indirect mature

microRNAs (22):
mmu-miR-1187, mmu-miR-1894-3p, mmu-miR-1970, mmu-miR-29a-3p, mmu-miR-29b-3p, mmu-miR-29c-3p, mmu-miR-30e-5p, mmu-miR-329-3p, mmu-miR-362-3p, mmu-miR-377-3p, mmu-miR-466a-5p, mmu-miR-466d-5p, mmu-miR-466e-5p, mmu-miR-466f-3p, mmu-miR-466i-5p, mmu-miR-466k, mmu-miR-466l-5p, mmu-miR-466m-3p, mmu-miR-466o-3p, mmu-miR-466p-5p, mmu-miR-599, mmu-miR-96-5p
